B4GALNT1
Homo sapiens, miEAA, NPInter mature

microRNAs (5):
hsa-miR-34a-3p, hsa-miR-34c-5p, hsa-miR-361-3p, hsa-miR-449a, hsa-miR-449b-3p
